bronchopulmonary dysplasia
Mus musculus, Rat Genome Database disease ontology annotations

A lung disease that is characterized by underdeveloped lungs in newborns that can be easily irritated or inflamed after birth resulting in damage to the alveoli of the lungs and bronchi. Most newborns who develop BPD are born more than 10 weeks before their due dates, weigh less than 2 pounds at birth, and have breathing problems.

Identifier: DOID:11650
Synonyms: bronchopulmonary dysplasia of newborn; bronchopulmonary dysplasias; Chronic lung disease of prematurity; Neonatal chronic lung disease; neonatal chronic respiratory disease; perinatal bronchopulmonary dysplasia
Parent terms: is a Ventilator-Induced Lung Injury; is a Premature Infant Diseases
Evidence codes: IEP expression pattern; IMP mutant phenotype; ISO sequence orthology

Genes annotated directly (38):
- Bax (BCL2-associated X protein): ISO PMID:26431790
- Bid (BH3 interacting domain death agonist): ISO PMID:26431790
- Casp3 (caspase 3): ISO PMID:26431790
- Casp8 (caspase 8): ISO PMID:26431790
- Casp9 (caspase 9): ISO PMID:26431790
- Cat (catalase): ISO PMID:19693467
- Ccbe1 (collagen and calcium binding EGF domains 1): ISO from ClinVar PMID:22239599
- Ccl7 (C-C motif chemokine ligand 7): IEP PMID:16888287
- Cd209a (CD209a antigen): ISO PMID:20050784
- Chi3l1 (chitinase 3 like 1): ISO PMID:20558631
- Cxcl1 (C-X-C motif chemokine ligand 1): ISO PMID:19951473
- Dag1 (dystroglycan 1): ISO PMID:17196572
- Edn1 (endothelin 1): ISO PMID:20647310
- Epas1 (endothelial PAS domain protein 1): treatment, ISO PMID:23065129
- Flt1 (FMS-like tyrosine kinase 1): ISO PMID:22003089
- Gstm1 (glutathione S-transferase, mu 1): susceptibility, ISO PMID:24120392
- Gstp1 (glutathione S-transferase, pi 1): susceptibility, ISO PMID:14726935
- Gstt1 (glutathione S-transferase, theta 1): susceptibility, ISO PMID:24120392
- H19 (H19, imprinted maternally expressed transcript): ameliorates, IMP PMID:33285606
- Hif1a (hypoxia inducible factor 1, alpha subunit): ISO PMID:26431790 | treatment, ISO PMID:23065129
- Il1b (interleukin 1 beta): ISO PMID:15539764; ISO from CTD PMID:16813970
- Il1rn (interleukin 1 receptor antagonist): ISO PMID:15539764 | susceptibility, ISO PMID:22882323
- Mbl2 (mannose-binding lectin (protein C) 2): susceptibility, ISO PMID:22882323
- Mif (macrophage migration inhibitory factor (glycosylation-inhibiting factor)): ISO PMID:18097062
- Mmp9 (matrix metallopeptidase 9): IMP PMID:19097983
- Muc1 (mucin 1, transmembrane): severity, ISO PMID:18025794
- Nfkbia (nuclear factor of kappa light polypeptide gene enhancer in B cells inhibitor, alpha): exacerbates, ISO PMID:23487427
- Pogz (pogo transposable element with ZNF domain): ISO from ClinVar PMID:25741868
- Postn (periostin, osteoblast specific factor): ISO from CTD PMID:22363622
- Scgb1a1 (secretoglobin, family 1A, member 1): ISO PMID:11435254
- Serpine1 (serine (or cysteine) peptidase inhibitor, clade E, member 1): ISO PMID:25140773
- Sftpa1 (surfactant associated protein A1): ISO PMID:17264398 | susceptibility, ISO PMID:11105614
- Sftpb (surfactant associated protein B): ISO PMID:15102713; ISO PMID:17264398 | susceptibility, ISO PMID:12424586; ISO PMID:26045806
- Sftpd (surfactant associated protein D): ISO PMID:17264398
- Tnf (tumor necrosis factor): severity, ISO PMID:15286263
- Trp53 (transformation related protein 53): ISO PMID:26431790
- Txn1 (thioredoxin 1): ISO from CTD PMID:20812253
- Vdr (vitamin D (1,25-dihydroxyvitamin D3) receptor): susceptibility, ISO PMID:24796371

Shown not to apply (1):
- Tnf : no association, ISO PMID:15286263
